# cell division

Organism: Nakaseomyces glabratus CBS 138
Source: Gene Ontology annotations
Aspect: biological process
Evidence codes: IEA electronic annotation

The process resulting in division and partitioning of components of a cell to form more cells; may or may not be accompanied by the physical separation of a cell into distinct, individually membrane-bounded daughter cells.

Genes annotated directly (2):
- CAGL0K00605g: acts upstream of or within, IEA
- CAGL0L09603g: acts upstream of or within, IEA

Further genes annotated to more specific terms (31):
CAGL0B02035g, CAGL0C02453g, CAGL0C04719g, CAGL0F00517g, CAGL0F00671g, CAGL0F07491g, CAGL0G02805g, CAGL0G03047g, CAGL0G09735g, CAGL0G10065g, CAGL0H00891g, CAGL0H10516g, CAGL0I09064g, CAGL0I09218g, CAGL0J00693g, CAGL0J07172g, CAGL0J08206g, CAGL0J08888g, CAGL0K02783g, CAGL0K03487g, CAGL0K12452g, CAGL0L07788g, CAGL0L08338g, CAGL0M10153g, CAGL0M11396g,
CAP2, CNA1, COF1, FKS1, RHO1, SKT5

Identifier: GO:0051301
Parent terms: is a cellular process
Child terms with annotated genes: cytokinesis (29); septum digestion after cytokinesis (2)
